Organism: Homo sapiens
Source: Harmonizome dataset CTD Gene-Chemical Interactions
Set type: chemical
Association: gene-chemical associations by manual literature curation
Measurement: association by literature curation

Genes (9):
- AGT (angiotensinogen)
- CCL2 (C-C motif chemokine ligand 2)
- FBN1 (fibrillin 1)
- IL10 (interleukin 10)
- IL1A (interleukin 1 alpha)
- IL1B (interleukin 1 beta)
- MAPK1 (mitogen-activated protein kinase 1)
- MAPK3 (mitogen-activated protein kinase 3)
- PTGS2 (prostaglandin-endoperoxide synthase 2)

Gene set: Epoprostenol
Link: http://ctdbase.org/detail.go?type=chem&acc=D011464
